Organism: Drosophila melanogaster
Source: Gene Ontology annotations
Aspect: molecular function
Evidence codes: IEA electronic annotation

Genes annotated directly (1):
- CG4872 (uncharacterized protein): enables, IEA

GO term: pyrroline-2-carboxylate reductase activity
Catalysis of the reaction: L-proline + NAD(P)+ = 1-pyrroline-2-carboxylate + NAD(P)H + H+.
Identifier: GO:0050241
Parent terms: is a oxidoreductase activity, acting on the CH-NH group of donors, NAD or NADP as acceptor
